Organism: Danio rerio
Source: FishEnrichr library GO Biological Process GeneRIF Predicted zscore
Set type: genes predicted for the term from their co-expression with genes already linked to it

Genes (80):
adgra2, alcama, arxa, ascl1a, ascl1b, boc, cdh2, cdon, col11a2, col12a1a, col18a1a, col1a1b, col2a1a, col2a1b, col4a5, col4a6, dbx1b, dla, dlx1a, dlx5a, ebf3a, en2a, epha4a, ephb4a, evx2,
fabp7a, fgfr2, flt4, foxc1a, foxc1b, fras1, frem1b, frem3, gbx2, gli1, gli2a, gli2b, gsk3ba, hapln1a, hmcn2, hoxd4a, igf2bp1, isl2a, jag2b, jam3b, kdm6ba, lamb1a, lrp5, maptb, mdka,
meis1b, meis3, mmp15b, myh10, notch1b, notch3, nr2f2, ntn1b, otpa, otpb, pax6a, pdgfra, plod1a, quob, robo4, s1pr1, serpinh1b, sfrp2, shox, slit3, smyhc1, sox4a, sox5, sox9a, tfap2a,
top2b, tox, vclb, zbtb16a, zeb1b

Set: atrioventricular valve development (GO:0003171)
